decreased osteoclast cell number
Mus musculus, Mouse Genome Informatics, Mammalian Phenotype annotations of single-gene genotypes

reduced number of the specialized phagocytic cells associated with the absorption and removal of the mineralized matrix of bone tissue

Identifier: MP:0004985
Synonyms: reduced osteoclast cell number
Parent terms: is a decreased macrophage cell number; is a abnormal osteoclast cell number

Genes whose perturbation gives this phenotype (56):
- Ager (advanced glycosylation end product-specific receptor): Ager<tm1.1Arnd>/Ager<tm1.1Arnd> PMID:16403440
- Ankrd11 (ankyrin repeat domain 11): Ankrd11<Yod>/Ankrd11<+> PMID:17986521
- Ano5 (anoctamin 5): Ano5<em2Huyi>/Ano5<em2Huyi> PMID:34841576
- C3 (complement component 3): C3<tm1Crr>/C3<tm1Crr> PMID:20709903
- C3ar1 (complement component 3a receptor 1): C3ar1<tm1Cge>/C3ar1<tm1Cge> PMID:20709903
- C5ar1 (complement component 5a receptor 1): C5ar1<tm1Cge>/C5ar1<tm1Cge> PMID:20709903
- Camk4 (calcium/calmodulin-dependent protein kinase IV): Camk4<tm1Tch>/Camk4<tm1Tch> PMID:17128269
- Ccr2 (C-C motif chemokine receptor 2): Ccr2<tm1Ifc>/Ccr2<tm1Ifc> PMID:19330010
- Cd47 (CD47 antigen (Rh-related antigen, integrin-associated signal transducer)): Cd47<tm1Fpl>/Cd47<tm1Fpl> PMID:17126807
- Cebpb (CCAAT/enhancer binding protein beta): Cebpb<tm2.1Acle>/Cebpb<tm2.1Acle> PMID:20047998
- Cemip (cell migration inducing protein, hyaluronan binding): Cemip<tm1.1Okda>/Cemip<tm1.1Okda> PMID:28284715
- Col10a1 (collagen, type X, alpha 1): Col10a1<tm1.1Rpbh>/Col10a1<tm1.1Rpbh> PMID:19834559
- Csf1 (colony stimulating factor 1 (macrophage)): Csf1<op>/Csf1<op> PMID:1262696; Csf1<op>/Csf1<op> PMID:11756160; Csf1<op>/Csf1<op> PMID:8929623; 1 more
- Ctsl (cathepsin L): Ctsl<tm1Alpk>/Ctsl<tm1Alpk> PMID:15154914
- Cyp27b1 (cytochrome P450, family 27, subfamily b, polypeptide 1): Cyp27b1<tm1Dgo>/Cyp27b1<tm1Dgo> PMID:11416220
- Dmp1 (dentin matrix protein 1): Dmp1<tm1Mis>/Dmp1<tm1Mis> PMID:21542006
- Esrra (estrogen related receptor, alpha): Esrra<tm1Vgi>/Esrra<tm1Vgi> PMID:20519122
- Farp2 (FERM, RhoGEF and pleckstrin domain protein 2): Farp2<tm1Akum>/Farp2<tm1Akum> PMID:20702777
- Fgfr3 (fibroblast growth factor receptor 3): Fgfr3<tm1.1(FGFR3*)Ytc>/Fgfr3<tm1.1(FGFR3*)Ytc> PMID:28230213; Fgfr3<tm1.1(FGFR3*)Ytc>/Fgfr3<+> PMID:28230213
- Fos (Fos proto-oncogene, AP-1 transcription factor subunit): Fos<tm1Wag>/Fos<tm1Wag> PMID:11069886; Fos<tm1Wag>/Fos<tm2(Fosl1)Wag> PMID:11069886; Fos<tm5.1Wag>/Fos<tm5.1Wag> PMID:21119595
- Gab2 (growth factor receptor bound protein 2-associated protein 2): Gab2<tm1Pngr>/Gab2<tm1Pngr> PMID:15750601
- Gpr55 (G protein-coupled receptor 55): Gpr55<tm1.1Mijr>/Gpr55<tm1.1Mijr> PMID:19805329
- Gt(ROSA)26Sor (gene trap ROSA 26, Philippe Soriano): Gt(ROSA)26Sor<tm1.2(CAG-PLS3,-GFP)Bwir>/Gt(ROSA)26Sor<+> PMID:30204862
- Hcst (hematopoietic cell signal transducer): Hcst<tm1.1Cln>/Hcst<tm1.1Cln> PMID:19251634
- Hivep3 (human immunodeficiency virus type I enhancer binding protein 3): Hivep3<tm1Glm>/Hivep3<tm1Glm> PMID:22573816
- Ibsp (integrin binding sialoprotein): Ibsp<tm1Jeau>/Ibsp<tm1Jeau> PMID:18458111
- Kl (klotho): Kl<kl>/Kl<kl> PMID:9363890; Kl<kl>/Kl<kl> PMID:12446599
- Lrp5 (low density lipoprotein receptor-related protein 5): Lrp5<tm1Grw>/Lrp5<tm1Grw> PMID:16293698
- Ly6a (lymphocyte antigen 6 family member A): Ly6a<tm1Pmf>/Ly6a<tm1Pmf> PMID:12732718
- m12137Asr: m12137Asr/m12137Asr<+> PMID:17884746
- Mc4r (melanocortin 4 receptor): Mc4r<tm1Dhu>/Mc4r<tm1Dhu> PMID:15724149
- Mir338 (microRNA 338): Mir338<em1Zchn>/Mir338<em1Zchn> PMID:31281513
- Mitf (melanogenesis associated transcription factor): Mitf<Mi-Or>/Mitf<Mi-Or> PMID:7495310
- Mmp2 (matrix metallopeptidase 2): Mmp2<tm1Ito>/Mmp2<tm1Ito> PMID:17400654
- Msx2 (msh homeobox 2): Msx2<tm1Rilm>/Msx2<tm1Rilm> PMID:10742104
- Nfkb1 (nuclear factor of kappa light polypeptide gene enhancer in B cells 1, p105): Nfkb1<tm1Brv>/Nfkb1<tm1Brv> PMID:9359707
- Nos2 (nitric oxide synthase 2, inducible): Nos2<tm1Mrl>/Nos2<tm1Mrl> PMID:15777672
- Npy2r (neuropeptide Y receptor Y2): Npy2r<tm1.1Hhz>/Npy2r<tm1.1Hhz> PMID:12861009
- Pcdh7 (protocadherin 7): Pcdh7<em1Ywc>/Pcdh7<em1Ywc> PMID:32635982
- Plcg2 (phospholipase C, gamma 2): Plcg2<tm1Jni>/Plcg2<tm1Jni> PMID:17053833
- Pmepa1 (prostate transmembrane protein, androgen induced 1): Pmepa1<em1Akt>/Pmepa1<em1Akt> PMID:33484199
- Pth (parathyroid hormone): Pth<tm1Dgo>/Pth<tm1Dgo> PMID:11994406
- Pthlh (parathyroid hormone-like peptide): Pthlh<tm1Hmk>/Pthlh<tm1Hmk> PMID:11994406; Pthlh<tm2Ack>/Pthlh<tm2Ack> PMID:19091948
- Rassf2 (Ras association (RalGDS/AF-6) domain family member 2): Rassf2<tm1Dlim>/Rassf2<tm1Dlim> PMID:22227519
- Rgs10 (regulator of G-protein signalling 10): Rgs10<tm1Ypl>/Rgs10<tm1Ypl> PMID:17626792
- Selenow (selenoprotein W): Selenow<em#Hwl>/Selenow<em#Hwl> PMID:33859201
- Snx10 (sorting nexin 10): Snx10<em1Ael>/Snx10<em1Ael> PMID:32278070; Snx10<em2Ael>/Snx10<em2Ael> PMID:32278070
- Sostdc1 (sclerostin domain containing 1): Sostdc1<tm1Snd>/Sostdc1<tm1Snd> PMID:24789067
- Sparc (secreted acidic cysteine rich glycoprotein): Sparc<tm1Hwe>/Sparc<tm1Hwe> PMID:10749571
- Spp1 (secreted phosphoprotein 1): Spp1<tm1Rit>/Spp1<tm1Rit> PMID:11181551; Spp1<tm1.1Dhd>/Spp1<tm1.1Dhd> PMID:18050311
- Sqstm1 (sequestosome 1): Sqstm1<tm1Jmos>/Sqstm1<tm1Jmos> PMID:14960283
- Suco (SUN domain containing ossification factor): Suco<Gt(KST050)Byg>/Suco<Gt(KST050)Byg> PMID:20440000
- Thra (thyroid hormone receptor alpha): Thra<tm2Jas>/Thra<tm2Jas> PMID:17327419; Thra<tm1Syc>/Thra<+> PMID:24914936
- Tmem64 (transmembrane protein 64): Tmem64<Gt(SYA242)Byg>/Tmem64<Gt(SYA242)Byg> PMID:23395171
- Tnfrsf11a (tumor necrosis factor receptor superfamily, member 11a, NFKB activator): Tnfrsf11a<del8>/Tnfrsf11a<del8> PMID:15355564; Tnfrsf11a<tm1Imx>/Tnfrsf11a<tm1Imx> PMID:10500098; Tnfrsf11a<tm1.2Pngr>/Tnfrsf11a<tm1.2Pngr> PMID:19940926; 1 more
- Tnfsf11 (tumor necrosis factor (ligand) superfamily, member 11): Tnfsf11<tm1Ywc>/Tnfsf11<tm1Ywc> PMID:10984520; Tnfsf11<tm1Pngr>/Tnfsf11<tm1Pngr> PMID:9950424; Tnfsf11<tm1.2Htaka>/Tnfsf11<tm1.2Htaka> PMID:21909105; 3 more
